Disease: neurodevelopmental disorder with dysmorphic facies and behavioral abnormalities
Species: Xenopus laevis
Database: Alliance of Genome Resources disease annotations
Description: An autosomal dominant intellectual developmental disorder that has material basis in heterozygous mutation in the SRSF1 gene on chromosome 17q22.
Identifier: DOID:0070513
Synonyms: NEDFBA
Parent terms: is a autosomal dominant intellectual developmental disorder
Evidence codes: IEA electronic annotation

Associated genes (2):
- srsf1.L (serine/arginine-rich splicing factor 1 L homeolog): implicated via orthology, IEA based on SRSF1 (Hsa)
- srsf1.S (serine/arginine-rich splicing factor 1 S homeolog): implicated via orthology, IEA based on SRSF1 (Hsa)
